# microphthalmia

Organism: Homo sapiens
Source: Enrichr library OMIM Expanded
Set type: genes associated with a disease
Resource: http://www.omim.org/downloads

Genes (96):
ADCY1, ADCY2, ADCY5, ADORA2A, ADRB2, AHR, AIP, AKAP13, APC, ARHGEF4, ARNT, AXIN2, BMP4, BUB1, CAV1, CAV3, CCND1, CDK1, CDX2, CEBPA, CGA, CREB1, CREBBP, CRHR1, CRYBA4,
CSNK2A1, CSNK2A2, CTBP1, CTNNB1, CXCR2, DRD1, DRD2, EGFR, EP300, FOS, FUS, GIPC1, GNAI2, GNAQ, GNAS, GTF2B, HCCS, HDAC2, HMGA2, HNF1A, HNF1B, HNF4A, HSP90AA1, IGF1R, IQGAP1,
JAK1, JAK2, KPNA2, LHB, LHCGR, MCOP1, MCOPCB1, MCOPCB2, MCOPCT1, MCOPS4, MEN1, MFRP, NAA10, NCOR2, NFKB1, NHERF1, NR2F1, OPRD1, OTX2, PIK3R1, PLAG1, POU2F1, PPARA, PPP2CA, PRKACA,
PTGIR, PTK2, PTPN13, PTPRK, PTPRU, RAX, RELA, RGS18, SHH, SIX6, SMAD1, SNX3, SOX2, STAT3, STRA6, TFAP2A, THRA, TSHB, TSHR, VIPR1, VSX2
